GOBP_REGULATION_OF_FAT_CELL_DIFFERENTIATION
Homo sapiens, MSigDB 2026.2.Hs, GO biological process

regulation of fat cell differentiation

Exact source: GO:0045598

Members (123):
- AAMDC (adipogenesis associated Mth938 domain containing)
- ADIG (adipogenin)
- ADIPOQ (adiponectin, C1Q and collagen domain containing)
- ADIRF (adipogenesis regulatory factor)
- AKT1 (AKT serine/threonine kinase 1)
- ALOX5 (arachidonate 5-lipoxygenase)
- ANKRD26 (ankyrin repeat domain 26)
- APPBP2 (amyloid beta precursor protein binding protein 2)
- ASXL1 (ASXL transcriptional regulator 1)
- ASXL2 (ASXL transcriptional regulator 2)
- AXIN2 (axin 2)
- BBS12 (Bardet-Biedl syndrome 12)
- BCAT2 (branched chain amino acid transaminase 2)
- BMAL1 (basic helix-loop-helix ARNT like 1)
- BMP2 (bone morphogenetic protein 2)
- BMP7 (bone morphogenetic protein 7)
- CARM1 (coactivator associated arginine methyltransferase 1)
- CBX4 (chromobox 4)
- CCDC85B (coiled-coil domain containing 85B)
- CCN4 (cellular communication network factor 4)
- CDS1 (CDP-diacylglycerol synthase 1)
- CEBPB (CCAAT enhancer binding protein beta)
- CMKLR1 (chemerin chemokine-like receptor 1)
- CREB1 (cAMP responsive element binding protein 1)
- CREBL2 (cAMP responsive element binding protein like 2)
- CUL2 (cullin 2)
- DLK2 (delta like non-canonical Notch ligand 2)
- E2F1 (E2F transcription factor 1)
- EHMT1 (euchromatic histone lysine methyltransferase 1)
- ENPP1 (ectonucleotide pyrophosphatase/phosphodiesterase 1)
- EP300 (EP300 lysine acetyltransferase)
- FERMT2 (FERM domain containing kindlin 2)
- FFAR4 (free fatty acid receptor 4)
- FLCN (folliculin)
- FNDC5 (fibronectin type III domain containing 5)
- FOXO1 (forkhead box O1)
- FRZB (frizzled related protein)
- FTO (FTO alpha-ketoglutarate dependent dioxygenase)
- GDF3 (growth differentiation factor 3)
- GNB3 (G protein subunit beta 3)
- GPER1 (G protein-coupled estrogen receptor 1)
- GPS2 (G protein pathway suppressor 2)
- HNRNPU (heterogeneous nuclear ribonucleoprotein U)
- ID2 (inhibitor of DNA binding 2)
- IL6 (interleukin 6)
- INS (insulin)
- LEP (leptin)
- LMO3 (LIM domain only 3)
- LPL (lipoprotein lipase)
- LRP3 (LDL receptor related protein 3)
- LRP5 (LDL receptor related protein 5)
- MEDAG (mesenteric estrogen dependent adipogenesis)
- METRNL (meteorin like, glial cell differentiation regulator)
- MIR103A1 (microRNA 103a-1)
- MIR106A (microRNA 106a)
- MIR107 (microRNA 107)
- MIR128-1 (microRNA 128-1)
- MIR138-1 (microRNA 138-1)
- MIR17 (microRNA 17)
- MIR181A2 (microRNA 181a-2)
- MIR21 (microRNA 21)
- MIR27A (microRNA 27a)
- MIR27B (microRNA 27b)
- MIR29B1 (microRNA 29b-1)
- MIR448 (microRNA 448)
- MIR483 (microRNA 483)
- MIR548D1 (microRNA 548d-1)
- NAPEPLD (N-acyl phosphatidylethanolamine phospholipase D)
- NOCT (nocturnin)
- NR1D1 (nuclear receptor subfamily 1 group D member 1)
- OVOL2 (ovo like zinc finger 2)
- PIM1 (Pim-1 proto-oncogene, serine/threonine kinase)
- PIN1 (peptidylprolyl cis/trans isomerase, NIMA-interacting 1)
- PPARD (peroxisome proliferator activated receptor delta)
- PPARG (peroxisome proliferator activated receptor gamma)
- PRDM16 (PR/SET domain 16)
- PTGR3 (prostaglandin reductase 3)
- PTGS2 (prostaglandin-endoperoxide synthase 2)
- PTPRQ (protein tyrosine phosphatase receptor type Q)
- RARRES2 (retinoic acid receptor responder 2)
- RBX1 (ring-box 1)
- RORA (RAR related orphan receptor A)
- RORC (RAR related orphan receptor C)
- RREB1 (ras responsive element binding protein 1)
- RUNX1T1 (RUNX1 partner transcriptional co-repressor 1)
- SFRP1 (secreted frizzled related protein 1)
- SFRP2 (secreted frizzled related protein 2)
- SH3PXD2B (SH3 and PX domains 2B)
- SIRT1 (sirtuin 1)
- SIRT2 (sirtuin 2)
- SIRT6 (sirtuin 6)
- SIX1 (SIX homeobox 1)
- SLC7A10 (solute carrier family 7 member 10)
- SMAD3 (SMAD family member 3)
- SOX13 (SRY-box transcription factor 13)
- SULT1E1 (sulfotransferase family 1E member 1)
- SYAP1 (synapse associated protein 1)
- TAF8 (TATA-box binding protein associated factor 8)
- TFE3 (transcription factor binding to IGHM enhancer 3)
- TGFB1 (transforming growth factor beta 1)
- TMEM64 (transmembrane protein 64)
- TNF (tumor necrosis factor)
- TRIB2 (tribbles pseudokinase 2)
- TRIB3 (tribbles pseudokinase 3)
- TRIO (trio Rho guanine nucleotide exchange factor)
- TRPM4 (transient receptor potential cation channel subfamily M member 4)
- TRPV4 (transient receptor potential cation channel subfamily V member 4)
- VSTM2A (V-set and transmembrane domain containing 2A)
- WDFY2 (WD repeat and FYVE domain containing 2)
- WNT1 (Wnt family member 1)
- WNT10B (Wnt family member 10B)
- WNT5A (Wnt family member 5A)
- WWTR1 (WW domain containing transcription regulator 1)
- XBP1 (X-box binding protein 1)
- YAP1 (Yes1 associated transcriptional regulator)
- ZBTB16 (zinc finger and BTB domain containing 16)
- ZBTB7B (zinc finger and BTB domain containing 7B)
- ZC3H12A (zinc finger CCCH-type containing 12A)
- ZFP36 (ZFP36 zinc finger CCCH-type)
- ZFP36L1 (ZFP36 like 1 zinc finger CCCH-type)
- ZFP36L2 (ZFP36 like 2 zinc finger CCCH-type)
- ZFPM2 (zinc finger protein, FOG family member 2)
- ZNF385A (zinc finger protein 385A)
